GO term: N-glycan processing
Species: Candida albicans SC5314
Database: Gene Ontology annotations
Description: The conversion of N-linked glycan (N = nitrogen) structures from the initially transferred oligosaccharide to a mature form, by the actions of glycosidases and glycosyltransferases. The early processing steps are conserved and play roles in glycoprotein folding and trafficking.
Identifier: GO:0006491
Synonyms: N-linked glycoprotein maturation
Parent terms: is a glycoprotein biosynthetic process; part of protein N-linked glycosylation
Aspect: biological process
Evidence codes: IBA biological aspect of ancestor; IDA direct assay; IEA electronic annotation; IMP mutant phenotype; ISS sequence or structural similarity

Genes annotated directly (6):
- CAALFM_CR00690CA (uncharacterized protein): involved in, IBA
- CWH41 (Cwh41p): acts upstream of or within, IEA
- HEX1 (Hex1p): involved in, IBA
- MNS1 (mannosyl-oligosaccharide 1,2-alpha-mannosidase): acts upstream of or within, IDA PMID:19057825
- OCH1 (Och1p): acts upstream of or within, IMP PMID:16263704; ISS PMID:16263704
- ROT2 (glucan 1,3-alpha-glucosidase ROT2): involved in, IBA
